Organism: Homo sapiens
Source: Enrichr library GWAS Catalog 2025
Set type: genes mapped to variants associated with a trait
Resource: https://www.ebi.ac.uk/gwas

Genes (9):
RXRG ADGRL4 PTPRG ASCC2 BCAS1 ADCY2 NLGN1 SLC4A10 CEP85L

Gene set: BIPOLAR DISORDER OR ATTENTION DEFICIT HYPERACTIVITY DISORDER
